Gene list: ZNF428
Species: Homo sapiens
Database: Enrichr library BioPlex 2017
Set type: proteins that physically interact with the named protein or belong to its complex
Resource: http://bioplex.hms.harvard.edu/

Genes (14):
ACTBL2, CHAMP1, FOXK1, FOXK2, GTF2I, H2AC21, H3-7, MACROH2A1, PARP2, PIP4K2A, PIP4K2B, PIP4K2C, POGZ, XPC
